Transcription factor: CENPA (centromere protein A)
Species: Homo sapiens
Database: ChEA3 tissue library, prostate
Content: genes co-expressed with the factor in samples of this tissue

Co-expressed genes (300):
DEPDC1B, BIRC5, KNSTRN, CCNB2, RACGAP1, LRR1, PTTG1, KIF20A, HASPIN, KPNA2, CCNB1, AURKA, OIP5, DDIAS, NUSAP1, CDCA2, ECT2, CCNA2, MELK, CENPO, CEP55, MTFR2, SACK1D, UBE2C, BUB1B,
RFC4, ARHGAP11A, TYMS, PRC1, MAD2L1, PLK4, CDC25C, HJURP, ACTL6A, TTK, CDC45, KIFC1, SPAG5, DTYMK, TROAP, TPX2, FEN1, NCAPG2, DSCC1, ERCC6L, PLK1, CDKN3, MYBL2, CDCA3, FOXM1,
GGH, POLE3, PARPBP, FBXO45, NCAPG, CDC20, SHCBP1, CDCA5, PRIM1, FANCG, TCF19, ESPL1, PPIL1, WDHD1, PBK, CCT5, PIMREG, MCM10, AURKB, NDC1, SKA3, NEIL3, MCM6, SPDL1, HMMR,
DBF4, GTSE1, GINS1, TK1, UBR7, ASF1B, G2E3, C9orf40, MTHFD1, WDR53, KIF4A, NDC80, TACC3, FANCI, C4orf46, RNASEH2A, CKS1B, ILF2, CHEK1, WRAP53, BUB1, CIP2A, DDX39A, ALYREF, CPSF3,
B3GLCT, CENPH, NEK2, E2F8, DCK, NOL11, SLBP, SAC3D1, EXO1, CENPQ, TRIP13, SKA2, H2AZ1, RFC3, KIF2C, TICRR, NCAPD2, DTL, PSMG1, LIN9, LMNB1, TUBB, UBE2T, NUP205, BCL2L12,
DEPDC1, CKS2, CDCA8, CDC25A, CDC6, PHF5A, ZW10, PPIA, ARMC1, CCT6A, RMI2, HAUS6, TEDC2, E2F1, POLR2H, SSRP1, MRPL11, LSM2, CENPM, TEX30, KIF18B, RAD54B, MCM7, MIS18A, RAN,
RP11-564D11.3, KIF18A, KIF11, NUF2, KIF23, TFRC, KIF14, WDR76, GAS2L3, FANCB, TMEM106C, MRPS16, CENPW, RFC5, NPM3, CDK2, SLC25A5, TAF5, POP7, JPT1, RAD51AP1, NETO2, COQ2, ZC3HC1, DNA2,
C1QBP, COX10, UBE2S, SNRPC, MRPS12, SLC39A14, DLAT, RRM2, MTFP1, TIMELESS, MCM3, RTN4IP1, TRIM59, PSMD2, FBXO5, MCM2, CDK1, NIPA2, TUBA1B, CENPI, NME1, DIAPH3, MCMBP, CACYBP, STOML2,
RDM1, RFC2, BUB3, PRELID1, ZNF367, RNF26, TOP2A, ERH, TOMM5, ARHGAP19, NCAPH, SEPHS1, TBCCD1, EMC6, MCM4, CHCHD4, TIPIN, GAL, POLE2, ANLN, MRPL58, CKLF, MRPL15, RMI1, SCML2,
GOT1, BRIX1, COPS3, TUBG1, FKBPL, UHRF1, ABCF2, PPIF, KIF24, HNRNPF, CBX3, CDC7, OPA1, XRCC5, INCENP, GPN3, HROB, TOMM22, RPA1, CENPU, CKAP2, SDHD, TSN, NUP155, ENTR1,
PRPS1, MRPL47, CCT3, PTDSS1, PGAM1, SUV39H1, MRPS18B, EIF2S1, CDCA7, YDJC, TMEM177, SMIM13, TRAIP, SFXN1, RUMY3, NCBP2AS2, MALSU1, GART, UTP18, PARL, XRCC6, MRPL4, RHNO1, ZWILCH, PCNA,
SLC35G1, E2F7, SMC4, POGLUT2, MRPL9, C5orf34, RRP36, NHP2, RHOQP1, COMMD2, BLM, DCUN1D5, MRM2, GON7, MRPS24, ENO1, LMNB2, COA6, DUSP9, RANBP1, HAT1, STIL, SMG8, FAM86JP, XTBD1
